Phenotype: Hypermagnesemia
Species: Homo sapiens
Database: Human Phenotype Ontology gene annotations
Description: The concentration of magnesium in the blood circulation is above the upper limit of normal.
Identifier: HP:0002918
Synonyms: Elevated magnesium(2+) concentration; Elevated magnesium(2+) level; Elevated magnesium(2+) level in blood; High blood magnesium levels; High blood Mg levels; Increased magnesium(2+) concentration
Parent terms: is a Abnormal circulating magnesium concentration

Genes with this phenotype in their diseases (7):
- ALDOB (aldolase, fructose-bisphosphate B): Hereditary fructose intolerance (ORPHA:469, occasional)
- AP2S1 (adaptor related protein complex 2 subunit sigma 1): familial hypocalciuric hypercalcemia 3 (OMIM:600740)
- CASR (calcium sensing receptor): familial hypocalciuric hypercalcemia 1 (OMIM:145980, 1/1)
- CLCNKB (chloride voltage-gated channel Kb): Gitelman syndrome (ORPHA:358, occasional)
- CLDN10 (claudin 10): HELIX syndrome (OMIM:617671, 6/6)
- GNA11 (G protein subunit alpha 11): familial hypocalciuric hypercalcemia 2 (OMIM:145981, 10/10)
- SLC12A3 (solute carrier family 12 member 3): Gitelman syndrome (ORPHA:358, occasional)
